# TG(20:3(5Z,8Z,11Z)/18:1(11Z)/20:4(8Z,11Z,14Z,17Z))

Organism: Homo sapiens
Source: Harmonizome dataset HMDB Metabolites of Enzymes
Set type: metabolite
Association: protein-metabolite associations by manual literature curation
Measurement: association by literature curation

Genes (34):
APOA1, APOA4, APOA5, APOB, APOC3, APOE, CD36, CEL, CES1, CETP, CPT1A, CPT1B, CPT2, DGAT1, DGAT2, LIPA, LIPC, LIPE, LIPF, LIPG, LPL, MGLL, MOGAT1, MOGAT2, MOGAT3,
MTTP, P4HB, PLB1, PNLIP, PNLIPRP1, PNLIPRP2, PNPLA3, PNPLA4, SLC27A1

Link: http://www.hmdb.ca/metabolites/HMDB51044
